Organism: Homo sapiens
Source: DisGeNET, curated associations
Class: Neoplastic Process

Associated genes (96):
- ATM (ATM serine/threonine kinase): score 0.60; CGI, UNIPROT; 0 papers
- BRAF (B-Raf proto-oncogene, serine/threonine kinase): score 0.60; CGI, UNIPROT; 0 papers
- FGFR3 (fibroblast growth factor receptor 3): score 0.50; CGI, UNIPROT; 0 papers
- MAP2K4 (mitogen-activated protein kinase kinase 4): score 0.50; CGI, UNIPROT; 0 papers
- MLH1 (mutL homolog 1): score 0.42; CGI; 0 papers
- APC (APC regulator of Wnt signaling pathway): score 0.41; CGI; 0 papers
- EGFR (epidermal growth factor receptor): score 0.40; CGI; 0 papers
- KRAS (KRas proto-oncogene, GTPase): score 0.40; CGI; 0 papers
- TP53 (tumor protein p53): score 0.40; CGI; 0 papers
- ERBB2 (erb-b2 receptor tyrosine kinase 2): score 0.35; CGI; 0 papers
- MSH6 (mutS homolog 6): score 0.34; CGI; 0 papers
- HRAS (HRas proto-oncogene, GTPase): score 0.33; CGI; 0 papers
- CTNNB1 (catenin beta 1): score 0.32; CGI; 0 papers
- PIK3CA (phosphatidylinositol-4,5-bisphosphate 3-kinase catalytic subunit alpha): score 0.32; CGI; 0 papers
- PRKCZ (protein kinase C zeta): score 0.32; UNIPROT; 0 papers
- RET (ret proto-oncogene): score 0.32; UNIPROT; 0 papers
- BAX (BCL2 associated X, apoptosis regulator): score 0.31; CGI; 0 papers
- DCC (DCC netrin 1 receptor): score 0.31; CGI; 0 papers
- MDM2 (MDM2 proto-oncogene): score 0.31; CGI; 0 papers
- MET (MET proto-oncogene, receptor tyrosine kinase): score 0.31; CGI; 0 papers
- MSH2 (mutS homolog 2): score 0.31; CGI; 0 papers
- PMS2 (PMS1 homolog 2, mismatch repair system component): score 0.31; CGI; 0 papers
- PTEN (phosphatase and tensin homolog): score 0.31; CGI; 0 papers
- ROS1 (ROS proto-oncogene 1, receptor tyrosine kinase): score 0.31; UNIPROT; 0 papers
- FBXW7 (F-box and WD repeat domain containing 7): score 0.31; CGI; 0 papers
- GRK2 (G protein-coupled receptor kinase 2): score 0.30; UNIPROT; 0 papers
- AKT1 (AKT serine/threonine kinase 1): score 0.30; CGI; 0 papers
- AKT2 (AKT serine/threonine kinase 2): score 0.30; CGI; 0 papers
- ARAF (A-Raf proto-oncogene, serine/threonine kinase): score 0.30; UNIPROT; 0 papers
- CAMK2B (calcium/calmodulin dependent protein kinase II beta): score 0.30; UNIPROT; 0 papers
- CDK8 (cyclin dependent kinase 8): score 0.30; UNIPROT; 0 papers
- CUX1 (cut like homeobox 1): score 0.30; CGI; 0 papers
- DAPK3 (death associated protein kinase 3): score 0.30; UNIPROT; 0 papers
- EP300 (EP300 lysine acetyltransferase): score 0.30; CGI; 0 papers
- EPHA7 (EPH receptor A7): score 0.30; UNIPROT; 0 papers
- ERBB4 (erb-b2 receptor tyrosine kinase 4): score 0.30; UNIPROT; 0 papers
- KIT (KIT proto-oncogene, receptor tyrosine kinase): score 0.30; UNIPROT; 0 papers
- SMAD4 (SMAD family member 4): score 0.30; CGI; 0 papers
- MATK (megakaryocyte-associated tyrosine kinase): score 0.30; UNIPROT; 0 papers
- MCC (MCC regulator of Wnt signaling pathway): score 0.30; CGI; 0 papers
- MUTYH (mutY DNA glycosylase): score 0.30; CGI; 0 papers
- NRAS (NRAS proto-oncogene, GTPase): score 0.30; CGI; 0 papers
- NTRK1 (neurotrophic receptor tyrosine kinase 1): score 0.30; CGI; 0 papers
- ROR1 (ROR family WNT receptor 1): score 0.30; UNIPROT; 0 papers
- ROR2 (ROR family WNT receptor 2): score 0.30; UNIPROT; 0 papers
- PAK3 (p21 (RAC1) activated kinase 3): score 0.30; UNIPROT; 0 papers
- PDGFRL (platelet derived growth factor receptor like): score 0.30; CGI; 0 papers
- PHKG1 (phosphorylase kinase catalytic subunit gamma 1): score 0.30; UNIPROT; 0 papers
- PIM1 (Pim-1 proto-oncogene, serine/threonine kinase): score 0.30; UNIPROT; 0 papers
- PIK3R1 (phosphoinositide-3-kinase regulatory subunit 1): score 0.30; CGI; 0 papers
- PMS1 (PMS1 homolog 1, mismatch repair system component): score 0.30; CGI; 0 papers
- POLE (DNA polymerase epsilon, catalytic subunit): score 0.30; CGI; 0 papers
- PRKCA (protein kinase C alpha): score 0.30; UNIPROT; 0 papers
- PRKCB (protein kinase C beta): score 0.30; UNIPROT; 0 papers
- PRKCH (protein kinase C eta): score 0.30; UNIPROT; 0 papers
- PKN1 (protein kinase N1): score 0.30; UNIPROT; 0 papers
- PRKCQ (protein kinase C theta): score 0.30; UNIPROT; 0 papers
- PRKDC (protein kinase, DNA-activated, catalytic subunit): score 0.30; UNIPROT; 0 papers
- PRKG2 (protein kinase cGMP-dependent 2): score 0.30; UNIPROT; 0 papers
- MAPK9 (mitogen-activated protein kinase 9): score 0.30; UNIPROT; 0 papers
- MAP2K1 (mitogen-activated protein kinase kinase 1): score 0.30; CGI; 0 papers
- MAP2K7 (mitogen-activated protein kinase kinase 7): score 0.30; UNIPROT; 0 papers
- PTK7 (protein tyrosine kinase 7 (inactive)): score 0.30; UNIPROT; 0 papers
- RAD21 (RAD21 cohesin complex component): score 0.30; CGI; 0 papers
- RPS6KA2 (ribosomal protein S6 kinase A2): score 0.30; UNIPROT; 0 papers
- NEK4 (NIMA related kinase 4): score 0.30; UNIPROT; 0 papers
- AURKA (aurora kinase A): score 0.30; UNIPROT; 0 papers
- TAF1 (TATA-box binding protein associated factor 1): score 0.30; UNIPROT; 0 papers
- TTN (titin): score 0.30; UNIPROT; 0 papers
- TYK2 (tyrosine kinase 2): score 0.30; UNIPROT; 0 papers
- TRRAP (transformation/transcription domain associated protein): score 0.30; UNIPROT; 0 papers
- AXIN1 (axin 1): score 0.30; CGI; 0 papers
- AXIN2 (axin 2): score 0.30; CGI; 0 papers
- RIPK1 (receptor interacting serine/threonine kinase 1): score 0.30; UNIPROT; 0 papers
- CDC42BPB (CDC42 binding protein kinase beta): score 0.30; UNIPROT; 0 papers
- DLC1 (DLC1 Rho GTPase activating protein): score 0.30; CGI; 0 papers
- CAMKK2 (calcium/calmodulin dependent protein kinase kinase 2): score 0.30; UNIPROT; 0 papers
- MLH3 (mutL homolog 3): score 0.30; CGI; 0 papers
- TBK1 (TANK binding kinase 1): score 0.30; UNIPROT; 0 papers
- EEF2K (eukaryotic elongation factor 2 kinase): score 0.30; UNIPROT; 0 papers
- TNNI3K (TNNI3 interacting kinase): score 0.30; UNIPROT; 0 papers
- UBR5 (ubiquitin protein ligase E3 component n-recognin 5): score 0.30; CGI; 0 papers
- CDK12 (cyclin dependent kinase 12): score 0.30; UNIPROT; 0 papers
- RNF43 (ring finger protein 43): score 0.30; CGI; 0 papers
- PAK5 (p21 (RAC1) activated kinase 5): score 0.30; UNIPROT; 0 papers
- MARK4 (microtubule affinity regulating kinase 4): score 0.30; UNIPROT; 0 papers
- CAMKV (CaM kinase like vesicle associated): score 0.30; UNIPROT; 0 papers
- TBL1XR1 (TBL1X/Y related 1): score 0.30; CGI; 0 papers
- NEK11 (NIMA related kinase 11): score 0.30; UNIPROT; 0 papers
- STK40 (serine/threonine kinase 40): score 0.30; UNIPROT; 0 papers
- ZNRF3 (zinc and ring finger 3): score 0.30; CGI; 0 papers
- DCLK3 (doublecortin like kinase 3): score 0.30; UNIPROT; 0 papers
- TBCK (TBC1 domain containing kinase): score 0.30; UNIPROT; 0 papers
- FLCN (folliculin): score 0.30; CGI; 0 papers
- NRK (Nik related kinase): score 0.30; UNIPROT; 0 papers
- MAP3K15 (mitogen-activated protein kinase kinase kinase 15): score 0.30; UNIPROT; 0 papers

Disease: Adenocarcinoma of large intestine
UMLS: C1319315
